# PPP1R3G

Organism: Homo sapiens
Source: miEAA, miRTarBase mature

microRNAs (37):
hsa-miR-106a-3p, hsa-miR-1273h-5p, hsa-miR-1470, hsa-miR-1908-3p, hsa-miR-192-3p, hsa-miR-25-5p, hsa-miR-30b-3p, hsa-miR-3184-3p, hsa-miR-3192-5p, hsa-miR-3689a-3p, hsa-miR-3689b-3p, hsa-miR-3689c, hsa-miR-377-5p, hsa-miR-3973, hsa-miR-4287, hsa-miR-4446-5p, hsa-miR-4469, hsa-miR-4665-3p, hsa-miR-4667-3p, hsa-miR-4684-3p, hsa-miR-4685-3p, hsa-miR-4755-5p, hsa-miR-490-3p, hsa-miR-5002-3p, hsa-miR-5006-3p,
hsa-miR-520g-3p, hsa-miR-520h, hsa-miR-6086, hsa-miR-642a-5p, hsa-miR-658, hsa-miR-6779-5p, hsa-miR-6780a-5p, hsa-miR-6807-5p, hsa-miR-6867-3p, hsa-miR-7113-3p, hsa-miR-7851-3p, hsa-miR-92a-3p
